Organism: Homo sapiens
Source: miEAA, miRTarBase mature

microRNAs (81):
- hsa-miR-1-3p
- hsa-miR-10b-5p
- hsa-miR-1266-3p
- hsa-miR-1275
- hsa-miR-1295b-5p
- hsa-miR-1296-3p
- hsa-miR-1912-3p
- hsa-miR-1915-5p
- hsa-miR-194-3p
- hsa-miR-1976
- hsa-miR-206
- hsa-miR-2110
- hsa-miR-2115-5p
- hsa-miR-3130-5p
- hsa-miR-3163
- hsa-miR-3175
- hsa-miR-340-5p
- hsa-miR-34a-5p
- hsa-miR-34c-5p
- hsa-miR-371b-3p
- hsa-miR-4267
- hsa-miR-4271
- hsa-miR-4286
- hsa-miR-4447
- hsa-miR-4472
- hsa-miR-4482-5p
- hsa-miR-449a
- hsa-miR-449b-5p
- hsa-miR-4525
- hsa-miR-4665-5p
- hsa-miR-4667-3p
- hsa-miR-4667-5p
- hsa-miR-4680-5p
- hsa-miR-4691-5p
- hsa-miR-4698
- hsa-miR-4700-5p
- hsa-miR-4716-3p
- hsa-miR-4722-3p
- hsa-miR-4723-5p
- hsa-miR-4725-3p
- hsa-miR-4731-5p
- hsa-miR-4747-5p
- hsa-miR-4749-3p
- hsa-miR-483-3p
- hsa-miR-484
- hsa-miR-5010-5p
- hsa-miR-502-5p
- hsa-miR-516a-3p
- hsa-miR-516b-3p
- hsa-miR-5196-5p
- hsa-miR-548au-3p
- hsa-miR-5579-5p
- hsa-miR-5580-3p
- hsa-miR-5589-5p
- hsa-miR-5698
- hsa-miR-613
- hsa-miR-625-5p
- hsa-miR-660-3p
- hsa-miR-6727-3p
- hsa-miR-6747-3p
- hsa-miR-6749-3p
- hsa-miR-6768-3p
- hsa-miR-6771-3p
- hsa-miR-6778-3p
- hsa-miR-6780b-5p
- hsa-miR-6791-3p
- hsa-miR-6792-3p
- hsa-miR-6794-5p
- hsa-miR-6800-5p
- hsa-miR-6803-3p
- hsa-miR-6829-3p
- hsa-miR-6836-3p
- hsa-miR-6841-3p
- hsa-miR-6870-5p
- hsa-miR-6878-5p
- hsa-miR-6887-3p
- hsa-miR-7111-5p
- hsa-miR-7162-5p
- hsa-miR-766-3p
- hsa-miR-8063
- hsa-miR-8089

microRNA set: RGP1
